Organism: Xenopus laevis
Source: Alliance of Genome Resources disease annotations
Evidence codes: IEA electronic annotation

Associated genes (2):
- tex15.L (testis expressed 15, meiosis and synapsis associated L homeolog): implicated via orthology, IEA based on TEX15 (Hsa)
- tex15.S (testis expressed 15, meiosis and synapsis associated S homeolog): implicated via orthology, IEA based on TEX15 (Hsa)

Disease: spermatogenic failure 25
A spermatogenic failure characterized by maturation arrest at the primary spermatocyte stage resulting in severe oligozoospermia or azoospermia, small testes, and infertility that has material basis in homozygous or compound heterozygous mutation in the TEX15 gene on chromosome 8p12.
Identifier: DOID:0111920
Synonyms: SPGF25
Parent terms: is a autosomal recessive disease; is a spermatogenic failure
